# desmosome (GO:0030057)

Organism: Mus musculus
Source: miEAA, GO Annotations indirect mature

microRNAs (33):
mmu-miR-3064-5p, mmu-miR-340-5p, mmu-miR-669b-5p, mmu-miR-30e-5p, mmu-miR-3965, mmu-miR-124-3p, mmu-miR-706, mmu-miR-692, mmu-miR-3572-3p, mmu-miR-362-5p, mmu-miR-3470a, mmu-miR-15a-5p, mmu-miR-471-5p, mmu-miR-3085-3p, mmu-miR-329-3p, mmu-miR-340-3p, mmu-miR-24-3p, mmu-miR-17-5p, mmu-miR-425-5p, mmu-miR-1948-3p, mmu-miR-9-5p, mmu-miR-3067-5p, mmu-miR-7b-5p, mmu-miR-3473c, mmu-miR-1264-3p,
mmu-miR-362-3p, mmu-miR-34b-3p, mmu-miR-129-2-3p, mmu-miR-568, mmu-miR-33-5p, mmu-miR-297a-5p, mmu-miR-129-1-3p, mmu-miR-199a-5p
